# PTF1A (pancreas associated transcription factor 1a)

Organism: Homo sapiens
Source: ChEA3, GTEx co-expression library
Content: the 300 genes whose expression follows the factor's most closely across GTEx samples

Co-expressed genes (300):
KIRREL2, CUZD1, NR5A2, CEL, SPINK1, CPB1, KLK1, RBPJL, PRSS3, SERPINI2, PNLIPRP1, CPA1, CELA3A, CTRB1, SYCN, PLA2G1B, CELA2A, ERP27, IL22RA1, PDX1, LINC01829, CTRC, PRSS1, CLPS, RHOXF1P1,
SCTR, CFTR, TMED11P, CTRB2, CELP, CELA2B, PDIA2, CTRL, CPA2, CELA3B, TPST2, LINC02532, AQP12B, SEL1L, SLC43A1, LHFPL5, RNF186, SLC38A5, EPB41L4B, INS, GP2, FKBP11, MNX1-AS2, AMY2B, MNX1,
REG1A, PRDX4, PNLIP, FBXW12, FAM87A, CLDN10, ARPIN, TC2N, BHLHA15, KSR1, LINC00339, TECPR1, TMEM97, SLC39A5, AQP12A, ARSL, ERICH5, CATSPERB, GLP1R, ZNF98, GUCA1C, XPNPEP1, TRPV6, AMY2A, ERO1B,
FAM3B, IFT20, GCG, CFTR-AS1, KCNK16, ANXA4, SRPRB, SLC4A4, ONECUT1, SLC30A8, ANKRD62, OR6M1, TRHDE, PLPP5, AQP8, SPSB4, UBE2R2-AS1, LMF2, GRB10, TMED6, PRSS16, C2CD4B, CLPSL2, NPHS1, DCDC2,
BACE1, PPP2R2D, SLC30A2, PKHD1, LINC02347, NEURL3, ENKD1, BCAT1, GPHA2, REG3G, SLC33A1, TMEM51-AS1, TPRN, REG1B, GATM, ZNF710, NAA16, EEF1AKMT3, FUT1, LINC01942, MAP3K21, TAS2R41, IFITM5, OR6T1, PGGHG,
SRPRA, GCAT, PSEN2, TEX11, PSMD6, COMTD1, GMNN, AMY1B, FKBP9P1, ALG5, ZNF33B, LINC01238, HOMER2, FOXA3, LGR4, TBC1D30, EIF4EBP1, PYCR1, CDRT15P3, LGALS2, MNX1-AS1, GPR119, UBA5, GVQW3, PLEKHH3,
SEC61B, SUCO, OR10G4, SMPDL3B, SERP1, SSR4, BICDL2, LINC01237, TDH, FAM174B, BNIP3, OR8D4, SLC25A45, G6PC2, ASCL5, TMEM51, TIMCC, ODR4, SLC16A12, CLDN10-AS1, CHST4, DAP, TMEM52, PLXNA2, RPH3AL,
PACSIN2, RRBP1, NUCB2, SPAG4, PDCD4, GRPR, PGCKA1, LINC01625, ARL5C, THAP12, FAAH2, ICA1, CMTM8, SND1, CRACR2B, NLE1, MPV17L, SHC2, ARHGEF38, SEC63, PGM3, N4BP2, SIDT2, NOMO1, EGF,
HM13, ALG2, OR4D5, FSCN2, NRG4, SNHG8, LINC01143, DNAJB9, SSR2, CLPSL1, P4HB, GPR150, XBP1, KCTD14, EIF2AK3, INTS10, IFRD1, HSD17B8, TM7SF3, RNF212, LARP1B, AKR7A3, VAV2, SH3YL1, SPCS3,
SYVN1, LINC00671, AMY1C, DHRS12, SHISAL2B, IAPP, INSR, MIR217, KIF12, HERPUD1, ADM2, PPY2P, SLC38A10, ERN1, BET1L, FBXL8, MAN1A2, APPL1, MKNK1, ARFGAP3, CEACAM16, PELI2, TMEM125, AMY1A, ZFPM1,
FOXA2, POLR1D, IMPA2, GNMT, QTRT1, ZSCAN2, VPS51, TAF1D, AKAP7, MGAT4A, NUDT9, CHID1, CCDC198, TMEM39A, TMED2, EDEM3, RASEF, TMEM258, CBS, FAM167A-AS1, PABPC4, FAM24B, FAIM, KIAA1549, SLC3A1,
LACTBL1, ELAPOR1, SRM, PIKFYVE, SERPINA4, SEC61A1, PCMTD1, ANGEL1, TMED9, GTF2E2, OR10G6, CGB3, LINC01836, MBL1P, DNAJC3, SSR3, AZIN1, TMEM163, RFC1, DNMT3B, PLPP6, LNX2, YIPF4, TMED10, PGAP6
